Organism: Danio rerio
Source: Gene Ontology annotations
Aspect: molecular function
Evidence codes: IBA biological aspect of ancestor; IEA electronic annotation; ISS sequence or structural similarity

Genes annotated directly (2):
- s1pr1: enables, IEA; ISS; IBA
- s1pr2: enables, IEA; IBA

Genes annotated directly: enables, IEA (4):
s1pr3a, s1pr3b, s1pr4, s1pr5a

GO term: sphingosine-1-phosphate receptor activity
Combining with the sphingolipid sphingosine-1-phosphate (S1P), and transmitting the signal across the membrane by activating an associated G-protein.
Identifier: GO:0038036
Synonyms: S1P receptor activity
Parent terms: is a bioactive lipid receptor activity
